Organism: Mus musculus
Source: miEAA, miRWalk GO mature

microRNAs (10):
mmu-miR-181a-5p mmu-miR-206-3p mmu-miR-324-3p mmu-miR-17-5p mmu-miR-26a-5p mmu-miR-425-5p mmu-miR-7b-5p mmu-miR-1a-3p mmu-miR-340-5p mmu-miR-297a-5p

microRNA set: GO0030500 regulation of bone mineralization
